Organism: Homo sapiens
Source: GenCC gene-disease validity submissions

Genes (2):
- HBA1 (hemoglobin subunit alpha 1): moderate (autosomal dominant, ClinGen) PMID:701083 PMID:3142772; strong (autosomal dominant, Genomics England PanelApp); strong (autosomal dominant, PanelApp Australia)
- HBA2 (hemoglobin subunit alpha 2): limited (autosomal dominant, ClinGen) PMID:1634355 PMID:1634363; strong (autosomal dominant, Genomics England PanelApp); limited (autosomal dominant, Labcorp Genetics (formerly Invitae)) PMID:1988759 PMID:7928378; strong (autosomal dominant, PanelApp Australia)

Disease: erythrocytosis, familial, 7
Identifier: MONDO:0054802
